Gene list: Cholesteatoma
Species: Homo sapiens
Database: Enrichr library Rare Diseases AutoRIF Gene Lists
Set type: genes associated with a disease
Resource: https://amp.pharm.mssm.edu/geneshot/

Genes (121):
ABO, ABR, AFP, ANG, AQP5, AREG, BABAM2, BAD, BCR, BIRC5, BMP2, BOLL, C2, CAD, CARS1, CASP3, CAST, CCL2, CCND1, CCS, CD14, CD19, CD1A, CD22, CD34,
CD4, CD68, CDK4, CDKN1A, CDKN1B, CEACAM5, CHAT, COIL, CSK, CTNNB1, CTSH, CTSK, EFS, EGF, EGFR, EPCAM, ERAS, EREG, FAS, FGF2, FGF7, FGFR2, GAL, GDA, GJB2,
HBD, HGF, HIF1A, HMGB1, HP, ICAM1, ID1, IDE, IL10, IL6, KIT, KRT19, KY, LCN2, LGALS1, LGALS3, LGALS8, MAL, MARCO, MARS1, MIB1, MIF, MIP, MKI67, MMP13,
MMP2, MMP9, MPO, MUC5AC, MUC5B, MYC, NIN, NMS, NOD2, NOS2, PCNA, PDCD4, POMC, PTEN, PTGS2, PTH, PTHLH, PTS, PYCARD, RAC1, RAN, RELA, REN, RHO, S100A1,
S100A6, S100A7, S100B, SACS, SPP1, SRI, STAT3, TEK, TGFA, TGFB1, TIMP1, TLR2, TLR4, TNF, TNFRSF11A, TNFRSF11B, TNFSF11, TTPA, UBC, VEGFA, VIP
